# microtubule plus-end (GO:0035371)

Organism: Caenorhabditis elegans
Source: WormEnrichr library GO Cellular Component GeneRIF Predicted zscore
Set type: genes predicted for the term from their co-expression with genes already linked to it

Genes (199):
vps-50, dep-1, wdr-62, B0198.3, kpc-1, ceh-44, F55F10.1, zoo-1, rpi-2, T04C9.1, gei-8, max-1, unc-68, C08G9.2, unc-49, agef-1, egl-19, pqn-87, tbc-17, dpy-21, cdh-3, cbp-1, zfh-2, kel-1, phkb-1,
unc-31, dgk-1, tftc-1, mrck-1, fln-2, bug-1, fmil-1, plx-2, cfi-1, ptp-1, syg-1, rgs-4, plx-1, pezo-1, F09E5.12, spc-1, unc-16, unc-53, rin-1, ZK287.1, unc-80, T28F3.5, unc-89, lin-59, rhgf-3,
T28D6.4, zfp-1, F10G8.8, ncr-1, nhr-88, Y57G11C.18, let-526, gfrl-1, Y50D7A.8, Y60A3A.11, unc-26, osm-3, atgp-1, ptp-3, unc-104, sma-1, din-1, hda-4, F26F12.3, lin-14, gbf-1, F25B4.3, unc-2, pad-1, F07C6.4,
set-16, mpz-1, pac-1, klp-4, nurf-1, egl-8, unc-103, dys-1, hum-2, pde-2, unc-79, C34F6.10, mig-38, mml-1, pitp-1, K09F5.6, pde-6, twk-2, jph-1, mef-2, sma-9, mca-3, T23F2.2, hecd-1, vab-1,
lit-1, lpd-3, gon-2, F25F8.1, F54B3.1, rbc-1, unc-70, unc-82, jnk-1, hgap-2, cdh-1, Y32H12A.8, daf-8, fmi-1, tag-278, daf-2, hif-1, sup-37, unc-73, plc-1, sel-2, akap-1, acr-5, F28C1.3, T28C6.7,
Y39G10AR.11, C36E8.4, ten-1, let-765, vps-13D, W06H8.6, npr-14, bam-2, mnk-1, eel-1, aex-3, mlk-1, sea-2, epg-5, madd-2, slo-1, daf-4, ttc-7, F32B5.7, Y64G10A.7, unc-44, wdfy-3, mig-39, tub-2, sax-7,
frm-1, dip-2, uso-1, snx-13, lrk-1, C33E10.4, che-3, dlk-1, unc-13, shn-1, rpm-1, unc-83, cla-1, rbc-2, unc-36, tol-1, pld-1, jac-1, T24B8.7, rig-6, ssl-1, F59E12.6, par-1, lst-6, egl-10,
lrp-1, chd-7, tent-5, Y54G2A.26, spv-1, sdc-3, magi-1, dapk-1, smg-1, C06B8.7, pek-1, hipr-1, F39C12.1, tln-1, nlr-1, vab-10, lrp-2, phka-1, ubr-4, hmr-1, daf-5, pqn-80, unc-33, nrx-1
